Organism: Homo sapiens
Source: Enrichr library BioPlex 2017
Set type: proteins that physically interact with the named protein or belong to its complex
Resource: http://bioplex.hms.harvard.edu/

Genes (18):
CDKL4, DDRGK1, HBZ, LIMS1, MYL3, MYL6, NOX4, PATL1, PYCR2, RCN1, RPL15, SEPTIN1, SLC30A6, SPC25, UPK3B, UQCRB, YEATS4, YIF1B

Gene list: MYO18A
